sterol ester esterase activity
Macaca mulatta, Gene Ontology annotations

Catalysis of the reaction: a sterol ester + H2O = a fatty acid + a sterol + H+.

Identifier: GO:0004771
Synonyms: sterol esterase activity
Parent terms: is a lipase activity; is a carboxylic ester hydrolase activity
Aspect: molecular function
Evidence codes: IBA biological aspect of ancestor; IEA electronic annotation

Genes annotated directly (6):
- LOC699486 (liver carboxylesterase 1): enables, IEA
- CEL (carboxyl ester lipase): enables, IBA; IEA
- LDAH (lipid droplet associated hydrolase): enables, IEA
- LIPE (lipase E, hormone sensitive type): enables, IBA; IEA
- LCAT (lecithin-cholesterol acyltransferase): enables, IEA
- LIPA (lipase A, lysosomal acid type): enables, IBA; IEA
